Organism: Homo sapiens
Source: Enrichr library DisGeNET
Set type: genes associated with a disease
Resource: https://www.disgenet.org

Genes (30):
ABCC9 ADAMTS3 AKT1 ALG8 ANTXR2 BRAF CCBE1 CDK5 FAT4 FOXC2 GATA2 GJC2 GLA GUSB IKBKG INPPL1 KIF11 KIF7 LBR MAP2K1 MPI NAGA PIEZO1 PTEN PTPN11
PTPN14 SHANK3 SLC35D1 SOX18 VEGFC

Gene set: Lymphatic obstruction
